Parkinsonism
Homo sapiens, Harmonizome dataset DisGeNET Gene-Disease Associations

Characteristic neurologic anomaly resulting form degeneration of dopamine-generating cells in the substantia nigra, a region of the midbrain, characterized clinically by shaking, rigidity, slowness of movement and difficulty with walking and gait. (Human Phenotype Ontology, HP_0001300)

Link: https://www.disgenet.org/browser/0/1/0/C0752101
Set type: disease
Association: gene-disease associations curated from genetic association studies
Measurement: genetic association by data aggregation from genome-wide association and other genetic association studies

Genes (43):
NGF, PINK1, DCTN1, GBA1, SPG11, SLC18A2, POLG, DNAJC6, ATP13A2, GCH1, PARP1, DDC, MAPT, PNOC, TAF1, FBXO7, PARK7, DRD2, RAB39B, ALDH1A1, MT-CYB, CBLL2, SLC30A10, SLC6A3, SYNJ1,
NIF3L1, TH, ATP1A3, CTSC, HTRA2, ALDH1A2, SNCA, PRKRA, PRKN, MUL1, GDNF, PDYN, DNAJB4, PRL, LRRK2, ATP6AP2, PRKCD, GSR
